Oropharyngeal cancer adult
Homo sapiens, Enrichr library Rare Diseases GeneRIF ARCHS4 Predictions

Set type: genes associated with a disease
Resource: https://www.ncbi.nlm.nih.gov/gene/about-generif

Genes (200):
ABCC1, ACTN1, ACTN4, ADAM15, ADAM9, AKT1, AKT1S1, ANAPC2, ANKRD52, ANO6, ANXA11, APH1A, ARHGEF11, ATP13A3, B4GALT1, B4GALT5, BCL3, BCL9L, BLTP2, CANT1, CAPN1, CAPN2, CAPNS1, CAST, CDC42BPB,
CEBPB, CERS2, CHMP4B, CHPF2, CLCF1, CNOT12, CTNNA1, CTNND1, CYFIP1, DNM2, DUSP5, EHD1, EHD4, EIF4G1, ELF4, ERF, ERGIC1, FAM120A, FBRS, FLII, FLNA, FLNB, FNDC3B, FOSL2, FURIN,
GAA, GAK, GANAB, GIPC1, GJB2, GNB2, GNS, GPR107, GRINA, GRN, HDLBP, HELZ2, ICAM1, IER3, IFFO2, IGF2R, IL13RA1, INF2, INPPL1, IQGAP1, IRF6, ISY1-RAB43, ITGB1, ITGB5, ITPKC,
ITPR3, JUP, KDM2A, KDM5C, KHNYN, LAD1, LAMP1, LASP1, LMNA, LRP10, LRRC59, MAFK, MAPKAPK2, MBD2, METRNL, MGAT1, MGAT4B, MICALL1, MINK1, MMP14, MOGS, MVP, MYH9, MYO1B, MYO1C,
MYO1E, MYO9B, MYOF, NCOR2, NDST1, NECTIN2, NFE2L1, NFE2L2, NFKB2, NIBAN2, NOP9, NOTCH2, NPLOC4, NUCB1, OGFR, P4HB, PACSIN2, PCNX3, PERP, PFKFB3, PHRF1, PI4K2B, PIEZO1, PIM3, PKP3,
PLAUR, PLCB3, PLXNB2, PPARD, PTPN1, PVR, PXDC1, RAB35, RAB5C, RAD23B, RELB, RIPK1, RNF19B, RPS6KA4, RRBP1, RXRA, S100A11, SACK1G, SBNO2, SDC1, SDC4, SDF4, SEC16A, SEC61A1, SEPTIN9,
SERINC2, SHC1, SLC38A10, SLC39A7, SLC4A2, SMG5, SNX33, SNX9, SOCS3, SPHK1, SPINT1, SPSB1, SQOR, SQSTM1, SRC, SRXN1, STEAP3, STK24, SUPT6H, SURF4, SZRD1, TACSTD2, TAOK2, TBC1D2, TBC1D2B,
TFE3, TGOLN2, TICAM1, TJP2, TLN1, TMBIM1, TMEM127, TMEM63B, TNFAIP2, TNIP1, TNS3, TPD52L2, TPM4, TRAM1, TRAPPC10, TRIM25, TRIP10, TRIP12, UBE2Z, UNC93B1, UPF1, WDR1, ZC3H12A, ZDHHC5, ZNFX1
